microRNA set: SNCA
Species: Homo sapiens
Database: miEAA, NPInter mature

microRNAs (97):
hsa-miR-18a-3p hsa-miR-1236-3p hsa-miR-369-3p hsa-miR-494-3p hsa-miR-1324 hsa-miR-23b-3p hsa-miR-495-3p hsa-miR-153-3p hsa-miR-19b-2-5p hsa-miR-148a-3p hsa-miR-148b-3p hsa-miR-764 hsa-miR-302c-3p hsa-miR-302a-3p hsa-miR-130a-3p hsa-miR-7-2-3p hsa-miR-19b-1-5p hsa-miR-323a-3p hsa-miR-557 hsa-miR-1825 hsa-miR-19a-3p hsa-miR-497-3p hsa-miR-4307 hsa-miR-4282 hsa-miR-425-3p
hsa-miR-496 hsa-miR-224-3p hsa-miR-101-3p hsa-miR-4259 hsa-miR-34b-3p hsa-miR-877-3p hsa-miR-3174 hsa-miR-511-5p hsa-miR-507 hsa-miR-890 hsa-miR-548s hsa-miR-4261 hsa-miR-1183 hsa-miR-501-3p hsa-miR-2053 hsa-miR-502-3p hsa-miR-1279 hsa-miR-431-3p hsa-miR-4286 hsa-miR-513a-3p hsa-miR-4276 hsa-miR-656-3p hsa-miR-205-3p hsa-miR-1229-3p hsa-miR-106a-3p
hsa-miR-16-2-3p hsa-miR-509-3-5p hsa-miR-4316 hsa-miR-450b-3p hsa-miR-152-3p hsa-miR-429 hsa-miR-921 hsa-miR-1294 hsa-miR-129-2-3p hsa-miR-18b-3p hsa-miR-93-3p hsa-miR-500a-3p hsa-miR-668-3p hsa-miR-539-5p hsa-miR-548l hsa-miR-486-3p hsa-miR-513b-5p hsa-miR-598-3p hsa-miR-1301-3p hsa-miR-16-1-3p hsa-miR-1224-3p hsa-miR-454-3p hsa-miR-3143 hsa-miR-452-3p hsa-miR-144-3p
hsa-miR-3163 hsa-miR-487b-3p hsa-miR-1226-3p hsa-miR-1178-3p hsa-miR-449b-3p hsa-miR-609 hsa-miR-517b-3p hsa-miR-522-3p hsa-miR-15b-3p hsa-miR-20b-3p hsa-miR-488-3p hsa-miR-125b-2-3p hsa-miR-504-5p hsa-miR-621 hsa-miR-1260b hsa-miR-23a-3p hsa-miR-449c-3p hsa-miR-1244 hsa-miR-3145-3p hsa-miR-7-1-3p hsa-miR-342-3p hsa-miR-3065-3p
